# CACCUGA

Organism: Homo sapiens
Source: miEAA, miRBase Seed family mature

microRNAs (2):
hsa-miR-3622a-3p, hsa-miR-3622b-3p
